Disease: Charcot-Marie-Tooth disease type 2B
Species: Mus musculus
Database: Alliance of Genome Resources disease annotations
Description: A Charcot-Marie-Tooth disease type 2 that has material basis in heterozygous mutation in the RAB7 gene on chromosome 3q21.
Identifier: DOID:0110159
Synonyms: Charcot-Marie-Tooth disease, autosomal dominant, type 2B; Charcot-Marie-Tooth disease, axonal, Type 2B; Charcot-Marie-Tooth disease, neuronal, Type 2B; Charcot-Marie-Tooth Neuropathy, Type 2B; CMT 2B; CMT2B
Parent terms: is a Charcot-Marie-Tooth disease type 2; is a autosomal dominant disease
Evidence codes: IEA electronic annotation; TAS traceable author statement

Associated genes (1):
- Rab7 (RAB7, member RAS oncogene family): implicated, TAS (Rab7<em2Rwb>) PMID:37878717 | implicated via orthology, IEA based on RAB7A (Hsa)
